Relations of Homo sapiens GPX4 in MSigDB transcription factor motif sets, through Pathway Commons

GPX4 has its expression controlled by MAZ; SP1.